# negative regulation of phosphate metabolic process

Organism: Saccharomyces cerevisiae S288C
Source: Gene Ontology annotations
Aspect: biological process
Evidence codes: IDA direct assay; IGI genetic interaction

Any process that stops, prevents, or reduces the frequency, rate or extent of the chemical reactions and pathways involving phosphates.

Genes annotated directly (2):
- PHO85 (cyclin-dependent serine/threonine-protein kinase PHO85): involved in, IGI with PHO3 PMID:3915785; IDA PMID:8108735
- PHO80 (Pho80p): involved in, IGI with PHO3 PMID:3915785; IDA PMID:8108735

Complexes and other annotated entities (1):
- PHO80-PHO85 kinase complex: involved in, IDA PMID:8108735

Further genes annotated to more specific terms (11):
AHK1, CDC6, CIP1, GAL80, GIR2, GPB1, NCE102, RAD53, TEF1, TEF2, YIH1

Identifier: GO:0045936
Synonyms: down regulation of phosphate metabolic process; down-regulation of phosphate metabolic process; downregulation of phosphate metabolic process; negative regulation of phosphate metabolism
Parent terms: is a negative regulation of metabolic process
Regulates: negatively regulates phosphate-containing compound metabolic process
Child terms with annotated genes: negative regulation of phosphorylation (11)
